positive regulation of filopodium assembly
Mus musculus, Gene Ontology annotations

Any process that activates or increases the frequency, rate or extent of the assembly of a filopodium, a thin, stiff protrusion extended by the leading edge of a motile cell such as a crawling fibroblast or amoeba, or an axonal growth cone.

Identifier: GO:0051491
Synonyms: positive regulation of filopodia biosynthesis; positive regulation of filopodia formation; positive regulation of filopodium formation; up regulation of filopodium formation; up-regulation of filopodium formation; upregulation of filopodium formation
Parent terms: is a regulation of filopodium assembly; is a positive regulation of plasma membrane bounded cell projection assembly
Regulates: positively regulates filopodium assembly
Aspect: biological process
Evidence codes: IBA biological aspect of ancestor; IDA direct assay; IEA electronic annotation; IGI genetic interaction; IMP mutant phenotype; IPI physical interaction; ISO sequence orthology; ISS sequence or structural similarity; TAS traceable author statement

Genes annotated directly (27):
- Rhoq (ras homolog family member Q): involved in, IEA; ISO
- Nrp1 (neuropilin 1): involved in, IMP (occurs in hindbrain) PMID:26051942; IBA; IEA; ISO
- Dock11 (dedicator of cytokinesis 11): involved in, IMP PMID:22494997; ISS; IBA; IEA; 1 more
- Wasl (WASP like actin nucleation promoting factor): involved in, ISS; ISO
- Tenm2 (teneurin transmembrane protein 2): involved in, ISS
- Palm (paralemmin): involved in, IDA PMID:18287537; IBA; IEA; ISO
- Cdc42 (cell division cycle 42): involved in, IMP PMID:22494997; IEA; ISO
- Tgfbr1 (transforming growth factor, beta receptor I): acts upstream of or within, IMP (positively regulates filopodium assembly) PMID:16806156
- Ccr7 (C-C motif chemokine receptor 7): involved in, TAS PMID:16621978
- Ccl21a (C-C motif chemokine ligand 21 (serine)): involved in, ISS; ISO
- Mien1 (migration and invasion enhancer 1): involved in, ISS; IBA; IEA; ISO
- Tgfb3 (transforming growth factor, beta 3): acts upstream of or within, IMP (positively regulates filopodium assembly) PMID:16806156
- Srf (serum response factor): acts upstream of or within, IMP (positively regulates filopodium assembly) PMID:18804439
- Nlgn1 (neuroligin 1): involved in, ISS; ISO
- Fmr1 (fragile X messenger ribonucleoprotein 1): involved in, IDA PMID:18539120
- Pik3r1 (phosphoinositide-3-kinase regulatory subunit 1): involved in, IDA PMID:11038173
- Fscn1 (fascin actin-bundling protein 1): involved in, IMP PMID:21685497; ISS; IEA; ISO
- Espn (espin): acts upstream of or within, IGI with Myo3a PMID:22264607; IPI with Myo3b PMID:22264607
- Dpysl3 (dihydropyrimidinase-like 3): involved in, ISS; ISO; IEA
- Actr3 (ARP3 actin-related protein 3): involved in, ISO; IEA
- Rala (Ras like proto-oncogene A): involved in, IEA; ISO
- Ripor2 (RHO family interacting cell polarization regulator 2): involved in, IMP PMID:17150207; ISS; ISO
- Neurl1a (neuralized E3 ubiquitin protein ligase 1A): involved in, IDA PMID:22153079
- Myo3a (myosin IIIA): acts upstream of or within, IGI with Espn PMID:22264607 | involved in, IBA; IEA
- Myo3b (myosin IIIB): acts upstream of or within, IPI with Espn PMID:22264607 | involved in, IBA; IEA
- Gpm6a (glycoprotein m6a): involved in, ISS; ISO; IEA
- Plppr5 (phospholipid phosphatase related 5): involved in, IMP PMID:20032306

Genes annotated directly: involved in, ISO (10):
- Agrn (agrin)
- Arap1 (ArfGAP with RhoGAP domain, ankyrin repeat and PH domain 1)
- Arpc2 (actin related protein 2/3 complex, subunit 2)
- Ccl21b (C-C motif chemokine ligand 21B (leucine))
- Dnm3 (dynamin 3)
- Fnbp1l (formin binding protein 1-like)
- Nsf (N-ethylmaleimide sensitive fusion protein)
- Prkcq (protein kinase C, theta)
- Rac1 (Rac family small GTPase 1)
- Zmynd8 (zinc finger, MYND-type containing 8)
